Organism: Homo sapiens
Source: CellMarker 2.0
Tissue: Prostate
Condition: Prostate Cancer

Marker genes (5):
- BSG (basigin (Ok blood group)): reported as CD147; review (PMID 33193391)
- CD19 (CD19 molecule): review (PMID 33193391)
- CD1D (CD1d molecule): review (PMID 33193391)
- CD38 (CD38 molecule): review (PMID 33193391)
- CD40LG (CD40 ligand): review (PMID 33193391)

Cell type: GrB+ Regulatory B cell, Prostate, Prostate Cancer
Papers: Phenotypes, Functions, and Clinical Relevance of Regulatory B Cells in Cancer. Frontiers in immunology 2020 (PMID 33193391)
